# Acute lymphoblastic leukemia

Organism: Homo sapiens
Source: Enrichr library Rare Diseases GeneRIF ARCHS4 Predictions
Set type: genes associated with a disease
Resource: https://www.ncbi.nlm.nih.gov/gene/about-generif

Genes (200):
ABCC1, ACIN1, ACTR2, ADAR, ADCY7, AKAP13, AKNA, ANAPC2, AP5B1, APBB1IP, ARAP1, ARHGAP30, ARHGAP4, ARHGAP45, ARHGEF1, ARHGEF2, ASXL1, ATP11B, ATP2A3, ATXN1L, ATXN2L, BAZ2A, BRD2, CARD11, CARMIL2,
CCDC88C, CDC42SE1, CHD3, CLASRP, CMTR1, CNOT1, CNOT3, CPSF7, CREBBP, CRTC2, CSK, CSNK1G2, CYTH1, DCAF15, DDX17, DENND4B, DHX37, DIAPH1, DIDO1, DNM2, DOCK11, DOCK2, DOCK8, DOT1L, EHBP1L1,
ELF4, EML3, EP300, ETS1, FAM53B, FBRS, FMNL1, FNBP1, GAK, GATAD2A, GCN1, GNA13, GRK2, GRK6, HCFC1, HCLS1, HDAC7, HIRA, HNRNPL, HNRNPUL1, HTT, HUWE1, IGF2R, IKZF1, IL10RA,
IL4R, ILF3, INCENP, INPP5D, ISY1-RAB43, KDM2A, KDM3B, KDM5C, KHNYN, KLF13, KMT2B, KMT2D, LCP1, LDB1, LENG8, LMNB1, LRCH4, LYN, MAML1, MAP3K3, MAPKAPK2, MBNL1, MCL1, MCM3AP, MED12,
MED13L, MLLT6, MSN, MTA2, MYH9, MYO1G, MYO9B, NBEAL2, NCKAP1L, NDOR1, NFKB2, NIN, NLRC5, NOP9, NUP153, NUP210, P2RY8, PACS1, PBX2, PCNX3, PHF12, PHRF1, PIEZO1, PIK3CD, PIK3CG,
PLCB2, POLR2A, POM121, PPP1R18, PPP6R1, PRMT2IP, PRPF8, PRRC2A, PSD4, PTBP1, PTK2B, PTPN6, PTPRC, RAB35, RAPGEF1, RASAL3, RASSF5, RAVER1, RCSD1, RELT, REXO1, RIC1, RNF169, RNF213, RP11-488L18.4,
RUNX3, SBNO2, SEC16A, SEPTIN9, SETD1A, SETD1B, SF1, SH3BP1, SLC12A6, SMAP2, SMCR8, SMG1, SP1, SPN, SRCAP, SRRM2, SSH2, STAT5B, STAT6, STK4, SUN2, SUPT6H, SYMPK, SYNE3, SZRD1,
TBC1D2B, TCF20, TEP1, TGFB1, TLN1, TMC6, TMC8, TRANK1, TRAPPC10, TRIM25, TRIP12, TRRAP, TYK2, U2AF2, UBR4, UBTF, UNC13D, UPF1, WDR26, WDR81, WIPF1, WNK1, XAB2, XPO6, ZNF592
